sclerosing cholangitis
Mus musculus, Rat Genome Database disease ontology annotations

Chronic inflammatory disease of the BILIARY TRACT. It is characterized by fibrosis and hardening of the intrahepatic and extrahepatic biliary ductal systems leading to bile duct strictures, CHOLESTASIS, and eventual BILIARY CIRRHOSIS.

Identifier: DOID:14268
Synonyms: fibrosing cholangitis; ISOLATED NEONATAL SCLEROSING CHOLANGITIS; Sclerosing Cholangiitides; Sclerosing Cholangiitis; Sclerosing Cholangitides
Parent terms: is a cholangitis
Child terms with annotated genes: primary sclerosing cholangitis (11); ichthyosis, leukocyte vacuoles, alopecia, and sclerosing cholangitis (1)
Evidence codes: IMP mutant phenotype; ISO sequence orthology

Genes annotated directly (8):
- Abcb4 (ATP-binding cassette, sub-family B member 4): IMP PMID:15236191; ISO from CTD PMID:16472600; ISO from ClinVar PMID:17726488
- Bcl2l11 (BCL2 like 11): ISO from CTD PMID:21151127
- Dcdc2a (doublecortin domain containing 2a): ISO from OMIM; ISO from ClinVar PMID:16199547; ISO PMID:27319779
- Dock8 (dedicator of cytokinesis 8): ISO from ClinVar
- Hif1a (hypoxia inducible factor 1, alpha subunit): ISO from CTD PMID:22271822
- Mst1 (macrophage stimulating 1 (hepatocyte growth factor-like)): ISO from CTD PMID:21151127
- Nos2 (nitric oxide synthase 2, inducible): ISO from CTD PMID:12612912
- Ubash3a (ubiquitin associated and SH3 domain containing, A): ISO from CTD PMID:27992413

Further genes annotated to more specific terms (11):
Cftr, Cldn1, Dnase1, Gnrhr, H2-Ab1, Krt18, Mir155, Mir200b, Tnf, Vdr, Vegfa
